HMG-CoA synthase 2 deficiency
Rattus norvegicus, Alliance of Genome Resources disease annotations

An amino acid metabolic disorder that is characterized clinically by episodes of decompensation (often associated with gastroenteritis or fasting) that present with vomiting, lethargy, hepatomegaly, non ketotic hypoglycemia and, in rare cases, coma and that has material basis in mutation in the HMGCS2 gene on chromosome 1p12.

Identifier: DOID:0081168
Synonyms: 3-Hydroxy-3-Methylglutaryl-CoA Synthase 2 Deficiency; 3-HYDROXY-3-METHYLGLUTARYL-COA SYNTHASE DEFICIENCY; HMGCS2D; HMGCS2 Deficiency; MITOCHONDRIAL 3-HYDROXY-3-METHYLGLUTARYL-COA SYNTHASE DEFICIENCY; Mitochondrial HMG-CoA Synthase Deficiency
Parent terms: is a autosomal recessive disease; is a mitochondrial metabolism disease; is a amino acid metabolic disorder; is a hypoglycemia
Evidence codes: IEA electronic annotation

Associated genes (1):
- Hmgcs2 (3-hydroxy-3-methylglutaryl-CoA synthase 2): implicated via orthology, IEA based on HMGCS2 (Hsa), Hmgcs2 (Mmu)
